Organism: Xenopus laevis
Source: Gene Ontology annotations
Aspect: biological process
Evidence codes: ISS sequence or structural similarity

Genes annotated directly (1):
- mre11.L (MRE11 homolog, double strand break repair nuclease L homeolog): acts upstream of or within, ISS

GO term: negative regulation of double-strand break repair via nonhomologous end joining
Any process that stops, prevents or reduces the frequency, rate or extent of double-strand break repair via nonhomologous end joining.
Identifier: GO:2001033
Synonyms: negative regulation of NHEJ
Parent terms: is a negative regulation of double-strand break repair; is a regulation of double-strand break repair via nonhomologous end joining
Regulates: negatively regulates double-strand break repair via nonhomologous end joining
